# endoplasmic reticulum unfolded protein response

Organism: Sus scrofa
Source: Gene Ontology annotations
Aspect: biological process
Evidence codes: IBA biological aspect of ancestor; IEA electronic annotation; ISS sequence or structural similarity

The series of molecular signals generated as a consequence of the presence of unfolded proteins in the endoplasmic reticulum (ER) or other ER-related stress; results in changes in the regulation of transcription and translation.

Genes annotated directly (3):
- ERLEC1 (endoplasmic reticulum lectin 1): involved in, IEA; IBA
- OS9 (OS9 endoplasmic reticulum lectin): involved in, IEA; IBA
- VAPB (VAMP associated protein B and C): involved in, IEA; ISS

Genes annotated directly: involved in, IBA (13):
WFS1, HERPUD2, HERPUD1, SERP2, RHBDD2, ERO1A, EDEM3, EDEM2, TMTC4, SERP1, TMBIM4, ATF6, PARP8

Genes annotated directly: involved in, IEA (13):
- RNF7 (ring finger protein 7)
- XBP1 (X-box binding protein 1)
- CREB3 (cAMP responsive element binding protein 3)
- ERN1 (endoplasmic reticulum to nucleus signaling 1)
- ATF4 (activating transcription factor 4)
- BHLHA15 (basic helix-loop-helix family member a15)
- PTPN1 (protein tyrosine phosphatase non-receptor type 1)
- DNAJC3 (DnaJ heat shock protein family (Hsp40) member C3)
- AATF (apoptosis antagonizing transcription factor)
- EIF2AK3 (eukaryotic translation initiation factor 2 alpha kinase 3)
- STUB1 (STIP1 homology and U-box containing protein 1)
- ERN2 (endoplasmic reticulum to nucleus signaling 2)
- ATF3 (activating transcription factor 3)

Genes annotated directly: involved in, IBA; IEA (7):
SELENOS, HSPA5, PARP16, DERL3, DERL2, YOD1, AMFR

Further genes annotated to more specific terms (5):
- EIF2S1 (eukaryotic translation initiation factor 2 subunit alpha)
- NFE2L2 (NFE2 like bZIP transcription factor 2)
- RPAP2 (RNA polymerase II associated protein 2)
- RTCB (RNA 2',3'-cyclic phosphate and 5'-OH ligase)
- TSLIG1 (tRNA splicing ligase complex subunit 1)

Identifier: GO:0030968
Synonyms: ER unfolded protein response; erUPR
Parent terms: is a response to endoplasmic reticulum stress; is a intracellular signal transduction; part of cellular response to unfolded protein
Child terms with annotated genes: IRE1-mediated unfolded protein response (8); PERK-mediated unfolded protein response (5)
